# Carotid Atherosclerosis

Organism: Mus musculus
Source: Rat Genome Database disease ontology annotations
Evidence codes: IDA direct assay; ISO sequence orthology

A thickening and loss of elasticity of the walls of carotid arteries that occurs with formation of ATHEROSCLEROTIC PLAQUES within the ARTERIAL INTIMA.

Genes annotated directly (17):
- Sirt1 (sirtuin 1): ISO PMID:23224247
- Itln1 (intelectin 1 (galactofuranose binding)): severity, ISO PMID:24956535
- Ifnb1 (interferon beta 1, fibroblast): ameliorates, IDA PMID:17466308
- Glul (glutamate-ammonia ligase): ISO PMID:35667160
- Kmt2d (lysine (K)-specific methyltransferase 2D): severity, ISO PMID:26764138
- Rbp4 (retinol binding protein 4, plasma): severity, ISO PMID:24956535
- Nr1h3 (nuclear receptor subfamily 1, group H, member 3): exacerbates, ISO PMID:35907563
- Pcsk5 (proprotein convertase subtilisin/kexin type 5): ISO PMID:14970114
- Phactr1 (phosphatase and actin regulator 1): severity, ISO PMID:31200082
- Agxt2 (alanine-glyoxylate aminotransferase 2): ISO PMID:25620171
- Fto (FTO alpha-ketoglutarate dependent dioxygenase): ISO PMID:36894991
- Ccn1 (cellular communication network factor 1): ISO PMID:16774841
- Hrg (histidine-rich glycoprotein): disease progression, ISO PMID:16774841
- Fgf21 (fibroblast growth factor 21): ISO PMID:23887638
- Hspa1b (heat shock protein family A (Hsp70) member 1B): ISO PMID:15992611
- Gpx3 (glutathione peroxidase 3): ISO PMID:32862561
- Mmp9 (matrix metallopeptidase 9): disease progression, ISO PMID:16774841

Identifier: DOID:9006778
Synonyms: Atherosclerotic Disease of the Carotid Artery; carotid atheroscleroses
Parent terms: is a carotid stenosis; is a atherosclerosis
